Organism: Homo sapiens
Source: Harmonizome dataset COMPARTMENTS Text-mining Protein Localization Evidence Scores
Set type: cellular component
Association: protein-cellular component associations from automated text-mining of biomedical literature
Measurement: association by text-mining

Genes (17):
- CABYR (calcium binding tyrosine phosphorylation regulated)
- AKAP3 (A-kinase anchoring protein 3)
- AKAP4 (A-kinase anchoring protein 4)
- NME8 (NME/NM23 family member 8)
- SLC25A31 (solute carrier family 25 member 31)
- SPA17 (sperm autoantigenic protein 17)
- PRKAR2B (protein kinase cAMP-dependent type II regulatory subunit beta)
- SORD (sorbitol dehydrogenase)
- AKAP1 (A-kinase anchoring protein 1)
- GSTM5 (glutathione S-transferase mu 5)
- MSH6 (mutS homolog 6)
- CELSR3 (cadherin EGF LAG seven-pass G-type receptor 3)
- PFKM (phosphofructokinase, muscle)
- PKLR (pyruvate kinase L/R)
- HK1 (hexokinase 1)
- PKM (pyruvate kinase M1/2)
- EZR (ezrin)

Gene list: sperm fibrous sheath
A cytoskeletal structure surrounding the axoneme and outer dense fibers of the sperm flagellum. Consists of two longitudinal columns connected by closely arrayed semicircular ribs that assemble from distal to proximal throughout spermiogenesis. The fibrous sheath probably influences the degree of flexibility, plane of flagellar motion, and the shape of the flagellar beat. (Gene Ontology, GO_0035686)
